Organism: Homo sapiens
Source: Enrichr library Rummagene signatures
Set type: gene sets mined from supplementary tables of open-access papers
Resource: https://rummagene.com/

Labelled up (662):
A2M, ACAT2, ACTA1, ACTA2, ACTB, ACTC1, ACTG1, ACTG2, ACTN1, ACTN2, ACTN4, ACTR2, ACTR3, ADAM19, ADAMTSL4, ADI1, ADPRHL1, AEBP1, AHNAK, AIF1L, AJUBA, AKR1B1, AMOTL2, ANKRD1, ANXA1,
ANXA2, ANXA2P2, ANXA3, APLP2, APOE, APRT, ARF4, ARHGAP10, ARL6IP1, ARPC2, ARPC3, ARRDC3, ASB2, ASS1, ATP13A3, ATP2A2, ATP2B1, ATP5IF1, ATXN1, AURKAIP1, BAMBI, BASP1, BCL7C, BEX1, BEX2,
BEX3, BMP10, BMP2, BMP7, BTG1, BZW1, BZW2, C7, CADM1, CALB2, CALD1, CALM1, CALM2, CALR, CALU, CAMK2D, CANX, CAP1, CAPN2, CAV1, CAVIN1, CCDC34, CCDC50, CCDC80, CCDC85B,
CCN1, CCN2, CCND2, CCT2, CD151, CD24, CD59, CD63, CDC123, CDC42, CDC42EP1, CDC42EP3, CDH11, CDH2, CDK2AP2, CDKN2A, CDKN2B, CELF2, CENPF, CEP170, CETN2, CFL1, CIAO2B, CKB, CKS2,
CLDN6, CLIC1, CLPTM1L, CLSTN2, CMYA5, CNN1, CNN2, CNN3, CNPY2, COA4, COL18A1, COL1A1, COL1A2, COL2A1, COL4A1, COL4A2, COL5A1, COL5A2, COPB2, COTL1, CRABP2, CRELD2, CRIP1, CRYAB, CSRP1,
CSRP2, CSRP3, CTSL, CTSV, CXCL12, CXXC4, CXXC5, CYBA, DAAM1, DAD1, DAG1, DBN1, DDAH2, DDOST, DDX21, DENND5B, DERL3, DGKI, DLC1, DLK1, DNAJA1, DNAJB11, DNAJB9, DNAJC10, DNAJC15,
DPP7, DPYSL3, DSP, DUSP1, DUSP14, DYNLL1, DYNLT1, EBNA1BP2, EDF1, EDIL3, EEF1B2, EHD3, EID1, EIF1, EIF1B, EIF4A1, EIF5A, EIF5AL1, EIF5B, ELOC, EMC10, EMC6, EMP2, ENAH, ENC1,
ENO3, ENTPD4, ENY2, EPHA2, ETHE1, EXOG, EXT1, F2R, FBLIM1, FBLN1, FHL1, FHL3, FIBP, FILIP1, FILIP1L, FJX1, FKBP1A, FKBP1C, FKBP4, FLNB, FLNC, FLRT2, FN1, FRAS1, FRMD6,
FSCN1, FSTL1, FTH1, FTL, FZD2, FZD7, G3BP2, GABARAPL2, GADD45B, GADD45G, GADD45GIP1, GAMT, GDF15, GHRH, GJA1, GLRX, GNAI2, GNG10, GNG12, GOLGB1, GPC6, GPRIN3, GSTO1, GSTP1, GTF2I,
GUCY1A1, GUK1, GYG1, GYPC, H1-10, H2AZ2, H3-3A, H3-5, HACD1, HAND1, HBB, HBD, HBEGF, HEBP1, HEG1, HERPUD1, HIP1, HMCES, HMGA1, HMGA2, HMGB1, HNRNPA3, HNRNPM, HOMER1, HOPX,
HSP90AA1, HSP90AA4P, HSP90B1, HSP90B2P, HSPA5, HSPB1, HSPB3, HSPG2, HSPH1, HYOU1, IER3, IFT43, IGFBP3, IGFBP5, IGFBP6, IGFBP7, INHBA, ISOC2, ISYNA1, ITGA2, ITGA3, ITGAV, ITGB1, ITGB1BP2, ITM2B,
ITM2C, IVNS1ABP, JAG1, JOSD2, JPT1, JTB, JUN, JUNB, KCNIP2, KCNMA1, KDELR2, KDM5B, KIF5B, KIFAP3, KLF6, KRT10, KRT18, KRT8, KRTCAP2, LAMB1, LAPTM4A, LAPTM4B, LDHA, LEFTY2, LGMN,
LGR4, LIMA1, LIMS1, LMNB2, LMOD1, LMOD2, LOX, LOXL1, LOXL2, LRATD2, LRRC49, LRRC75A, LSM3, LSM4, LUM, LY6E, MACF1, MACROH2A1, MAGED1, MANF, MAP1LC3B, MAP1LC3B2, MAP4, MARCKS, MARCKSL1,
MASP1, MDN1, ME2, MEF2C, MEST, MFGE8, MGST1, MGST3, MICAL3, MID1, MIF, MLEC, MLLT11, MMP15, MMP2, MPDZ, MRAS, MRPL52, MSN, MT-ND5, MT1X, MT2A, MTCH1, MYDGF, MYH10,
MYH11, MYH7, MYH9, MYL12A, MYL12B, MYL2, MYL6B, MYL7, MYOCD, MZT2A, MZT2B, NAV1, NAV2, NBDY, NCAM1, NDUFB11, NDUFB3, NDUFV2, NECTIN2, NEK7, NES, NET1, NEXN, NGFR, NHP2,
NME1, NME1-NME2, NME2, NME2P1, NME4, NOL7, NPPA, NPPB, NRP2, NT5DC2, NTM, NUAK1, NUCB2, NUTF2, OAZ1, OCIAD2, OSTC, P4HB, PABPC4, PACS1, PAFAH1B3, PAIP2, PALLD, PALM2AKAP2, PAM,
PAPPA, PAWR, PCDH7, PCGF5, PDAP1, PDCD5, PDGFRA, PDIA3, PDIA4, PDIA6, PDLIM1, PDLIM2, PDLIM3, PDLIM7, PEA15, PFN1, PGAM1, PGAM2, PGAM4, PGRMC2, PHLDA2, PHLDB2, PITPNM1, PKDCC, PKIG,
PKP2, PLAU, PLD3, PLEKHA1, PLS3, PMEPA1, PNP, PODXL, POMP, POP5, POPDC2, PPFIBP1, PPIB, PPP1R14A, PRDX1, PRDX4, PRELID1, PRICKLE1, PRKAG2, PRKAR1A, PRRC2B, PRSS35, PSAT1, PSMA7, PSMB3,
PSMD14, PTMA, PTTG1, PTTG1IP, PTTG2, PTTG3P, RAB31, RAB34, RAB3IP, RAB5C, RABAC1, RAI14, RAPGEF2, RASAL2, RBFOX2, RBM38, RBPMS, RCN1, RERE, REST, REX1BD, REXO2, RFTN1, RGS2, RGS5,
RHEB, RHOA, RHOBTB3, RHOC, RND3, RNF115, RNF181, RNF7, ROGDI, RPL12, RPL18A, RPL22L1, RPL23, RPL29, RPL36A, RPL36AL, RPN2, RPS10, RPS19, RPS19BP1, RPS23, RPS26, RPS26P11, RRAD, RRAS,
S100A10, S100A11, S100A13, SARAF, SAT1, SCAF11, SDC2, SDF2L1, SEC13, SEC61B, SEC61G, SEL1L, SELENOH, SELENOK, SELENOM, SELENOW, SEPTIN11, SEPTIN7, SERP1, SERPINE2, SERPINH1, SESN2, SESN3, SET, SETSIP,
SFPQ, SFRP1, SH3BGR, SH3BGRL3, SH3BP5, SH3D19, SH3PXD2A, SHC1, SIPA1L2, SKIL, SLC16A1, SLC22A23, SLC26A2, SLC35B1, SLC38A2, SLC3A2, SLC7A5, SLIT3, SLMAP, SMARCC1, SMPX, SMS, SMYD1, SORBS2, SORT1,
SOX4, SOX9, SPARC, SPCS2, SPEG, SPP1, SPTAN1, SRM, SRP14, SRP19, SRP9, SRSF10, SRSF7, SSB, SSBP1, SSR4, SSU72, ST6GAL1, STMN1, STMN2, STRAP, SURF4, SVIL, SYNPO, SYNPO2L,
SYTL5, TAGLN, TAGLN2, TBCB, TCEAL9, TEAD1, TERF1, TGFBI, TGIF1, TGM2, THBS1, TIMM8B, TIMP1, TIMP3, TJP1, TMA7, TMA7B, TMED10, TMED2, TMED9, TMEM141, TMEM14B, TMEM14C, TMEM14DP, TMEM14EP,
TMEM160, TMEM167A, TMEM59, TMEM88, TMPO, TMSB10, TMSB4X, TNC, TNFRSF12A, TNNC1, TNNI1, TNNI3, TNNT1, TOP1, TPBG, TPM1, TPM2, TPM3, TPM4, TRAPPC1, TRIB1, TRMT112, TTC3, TUBA1A, TUBA1B,
TUBA1C, TUBB, TUBB2B, TUBB3, TUBB4B, TUBB6, TXNDC17, TYW3, UACA, UBB, UBC, UBE2J1, UBE2S, UBL5, UCHL1, UGCG, UGP2, UPP1, VASH1, VCAN, VCP, VIM, VKORC1, VMP1, WARS1,
WDR1, WLS, XBP1, XPOT, XRCC4, XRCC6, YBX1, YBX3, YWHAZ, ZNF704, ZNF706, ZNHIT1

Gene set: PMC9742441-Table3.XLSX-Up In Control-gene
Study: PMC9742441
